PPP2R1A
Homo sapiens, Harmonizome dataset Hub Proteins Protein-Protein Interactions

protein phosphatase 2, regulatory subunit A, alpha. This gene encodes a constant regulatory subunit of protein phosphatase 2. Protein phosphatase 2 is one of the four major Ser/Thr phosphatases, and it is implicated in the negative control of cell growth and division. It consists of a common heteromeric core enzyme, which is composed of a catalytic subunit and a constant regulatory subunit, that associates with a variety of regulatory subunits. The constant regulatory subunit A serves as a scaffolding molecule to coordinate the assembly of the catalytic subunit and a variable regulatory B subunit. This gene encodes an alpha isoform of the constant regulatory subunit A. Alternatively spliced transcript variants have been described. [provided by RefSeq, Apr 2010] (NCBI Entrez Gene Database, 5518)

Link: http://www.ncbi.nlm.nih.gov/gene/5518
Set type: hub protein
Association: protein-hub protein associations from aggregated protein-protein interaction data
Measurement: association by data aggregation

Genes (140):
- YWHAB (tyrosine 3-monooxygenase/tryptophan 5-monooxygenase activation protein beta)
- MAPK1 (mitogen-activated protein kinase 1)
- SLMAP (sarcolemma associated protein)
- IRS1 (insulin receptor substrate 1)
- EIF4A1 (eukaryotic translation initiation factor 4A1)
- HSF2 (heat shock transcription factor 2)
- PSMB7 (proteasome 20S subunit beta 7)
- PSMA1 (proteasome 20S subunit alpha 1)
- PPP2R1A (protein phosphatase 2 scaffold subunit Aalpha)
- CTTNBP2NL (CTTNBP2 N-terminal like)
- PPP2R5B (protein phosphatase 2 regulatory subunit B'beta)
- IKBKE (inhibitor of nuclear factor kappa B kinase subunit epsilon)
- SGO2 (shugoshin 2)
- MTCL2 (microtubule crosslinking factor 2)
- F11R (F11 receptor)
- CFTR (CF transmembrane conductance regulator)
- CDK4 (cyclin dependent kinase 4)
- PPP2CA (protein phosphatase 2 catalytic subunit alpha)
- POU5F1 (POU class 5 homeobox 1)
- SIKE1 (suppressor of IKBKE 1)
- JAM3 (junctional adhesion molecule 3)
- PPFIA1 (PPFI scaffold protein A1)
- PRKCG (protein kinase C gamma)
- PSMB2 (proteasome 20S subunit beta 2)
- MOB4 (MOB family member 4, phocein)
- PRDX2 (peroxiredoxin 2)
- TGFBR2 (transforming growth factor beta receptor 2)
- PSMA6 (proteasome 20S subunit alpha 6)
- NFKB2 (nuclear factor kappa B subunit 2)
- STRN (striatin)
- PPME1 (protein phosphatase methylesterase 1)
- PRKCA (protein kinase C alpha)
- PSMB10 (proteasome 20S subunit beta 10)
- PPP2R5A (protein phosphatase 2 regulatory subunit B'alpha)
- HSPD1 (heat shock protein family D (Hsp60) member 1)
- TRAF3IP3 (TRAF3 interacting protein 3)
- ANAPC10 (anaphase promoting complex subunit 10)
- PPP2R5D (protein phosphatase 2 regulatory subunit B'delta)
- MCM3 (minichromosome maintenance complex component 3)
- HSP90AA1 (heat shock protein 90 alpha family class A member 1)
- MAP1LC3B (microtubule associated protein 1 light chain 3 beta)
- STRIP1 (striatin interacting protein 1)
- BCAR3 (BCAR3 adaptor protein, NSP family member)
- RPS6KB1 (ribosomal protein S6 kinase B1)
- STK24 (serine/threonine kinase 24)
- DLG4 (discs large MAGUK scaffold protein 4)
- SMAD2 (SMAD family member 2)
- NDUFAF1 (NADH:ubiquinone oxidoreductase complex assembly factor 1)
- MAP2K1 (mitogen-activated protein kinase kinase 1)
- PDCD10 (programmed cell death 10)
- PPP2CB (protein phosphatase 2 catalytic subunit beta)
- RAP1A (RAP1A, member of RAS oncogene family)
- PSMA7 (proteasome 20S subunit alpha 7)
- IKBKB (inhibitor of nuclear factor kappa B kinase subunit beta)
- GRIN2D (glutamate ionotropic receptor NMDA type subunit 2D)
- PSMB1 (proteasome 20S subunit beta 1)
- PSMA4 (proteasome 20S subunit alpha 4)
- TRAF6 (TNF receptor associated factor 6)
- SLC2A4 (solute carrier family 2 member 4)
- PHB2 (prohibitin 2)
- PPP2R2D (protein phosphatase 2 regulatory subunit Bdelta)
- TNIK (TRAF2 and NCK interacting kinase)
- CCNG1 (cyclin G1)
- PPP2R3B (protein phosphatase 2 regulatory subunit B''beta)
- PSMB6 (proteasome 20S subunit beta 6)
- TRADD (TNFRSF1A associated via death domain)
- CEP350 (centrosomal protein 350)
- KSR1 (kinase suppressor of ras 1)
- ARIH2 (ariadne RBR E3 ubiquitin protein ligase 2)
- CIP2A (cellular inhibitor of PP2A)
- NME2 (NME/NM23 nucleoside diphosphate kinase 2)
- MAPK3 (mitogen-activated protein kinase 3)
- GRIN2B (glutamate ionotropic receptor NMDA type subunit 2B)
- PRKACA (protein kinase cAMP-activated catalytic subunit alpha)
- AXIN2 (axin 2)
- PMS1 (PMS1 homolog 1, mismatch repair system component)
- PSMA3 (proteasome 20S subunit alpha 3)
- PPP2R2C (protein phosphatase 2 regulatory subunit Bgamma)
- GABARAP (GABA type A receptor-associated protein)
- PRKCZ (protein kinase C zeta)
- AXIN1 (axin 1)
- MAP3K3 (mitogen-activated protein kinase kinase kinase 3)
- PSMB9 (proteasome 20S subunit beta 9)
- RAB18 (RAB18, member RAS oncogene family)
- MCC (MCC regulator of Wnt signaling pathway)
- EEF2 (eukaryotic translation elongation factor 2)
- PPP2R2A (protein phosphatase 2 regulatory subunit Balpha)
- PSMB8 (proteasome 20S subunit beta 8)
- SMAD3 (SMAD family member 3)
- CDK1 (cyclin dependent kinase 1)
- JAM2 (junctional adhesion molecule 2)
- PSMA5 (proteasome 20S subunit alpha 5)
- SLC6A2 (solute carrier family 6 member 2)
- EIF1B (eukaryotic translation initiation factor 1B)
- FTSJ1 (FtsJ RNA 2'-O-methyltransferase 1)
- GNA12 (G protein subunit alpha 12)
- TP53 (tumor protein p53)
- PPP1R17 (protein phosphatase 1 regulatory subunit 17)
- SGO1 (shugoshin 1)
- PSMB4 (proteasome 20S subunit beta 4)
- RAB7A (RAB7A, member RAS oncogene family)
- STRN3 (striatin 3)
- PSMA2 (proteasome 20S subunit alpha 2)
- IPO9 (importin 9)
- RAB11A (RAB11A, member RAS oncogene family)
- ZFYVE9 (zinc finger FYVE-type containing 9)
- EIF6 (eukaryotic translation initiation factor 6)
- PPP2R1B (protein phosphatase 2 scaffold subunit Abeta)
- CTTNBP2 (cortactin binding protein 2)
- GRIN1 (glutamate ionotropic receptor NMDA type subunit 1)
- PRDX1 (peroxiredoxin 1)
- IGSF5 (immunoglobulin superfamily member 5)
- CSNK2B (casein kinase 2 beta)
- MLH1 (mutL homolog 1)
- PLAAT3 (phospholipase A and acyltransferase 3)
- FECH (ferrochelatase)
- DYNLL1 (dynein light chain LC8-type 1)
- PRKCB (protein kinase C beta)
- STK25 (serine/threonine kinase 25)
- PSMB3 (proteasome 20S subunit beta 3)
- STK26 (serine/threonine kinase 26)
- PPP2R5C (protein phosphatase 2 regulatory subunit B'gamma)
- AKT1 (AKT serine/threonine kinase 1)
- RPS6KB2 (ribosomal protein S6 kinase B2)
- PRKCI (protein kinase C iota)
- MAP2K2 (mitogen-activated protein kinase kinase 2)
- ARRB2 (arrestin beta 2)
- PPP4C (protein phosphatase 4 catalytic subunit)
- PARK7 (Parkinsonism associated deglycase)
- NKD1 (NKD inhibitor of Wnt signaling pathway 1)
- MARK4 (microtubule affinity regulating kinase 4)
- PPP2R3A (protein phosphatase 2 regulatory subunit B''alpha)
- PPFIA2 (PPFI scaffold protein A2)
- STRN4 (striatin 4)
- PPP2R5E (protein phosphatase 2 regulatory subunit B'epsilon)
- CTNNBIP1 (catenin beta interacting protein 1)
- GABARAPL2 (GABA type A receptor associated protein like 2)
- GABARAPL1 (GABA type A receptor associated protein like 1)
- PSMB5 (proteasome 20S subunit beta 5)
- PPP5C (protein phosphatase 5 catalytic subunit)
